GO term: regulation of release of cytochrome c from mitochondria
Species: Xenopus tropicalis
Database: Gene Ontology annotations
Description: Any process that modulates the rate, frequency or extent of release of cytochrome c from mitochondria, the process in which cytochrome c is enabled to move from the mitochondrial intermembrane space into the cytosol, which is an early step in apoptosis and leads to caspase activation.
Identifier: GO:0090199
Parent terms: is a regulation of mitochondrion organization
Regulates: regulates release of cytochrome c from mitochondria
Child terms with annotated genes: positive regulation of release of cytochrome c from mitochondria (4)
Aspect: biological process
Evidence codes: IBA biological aspect of ancestor

Genes annotated directly (2):
- plscr3 (phospholipid scramblase 3): involved in, IBA
- plscr4 (phospholipid scramblase 4): involved in, IBA

Further genes annotated to more specific terms (4):
LOC101732341, mllt11, fam162a, bid
